Organism: Homo sapiens
Source: HGNC gene groups

Members (7):
IDE, NRDC, PITRM1, PMPCA, PMPCB, UQCRC1, UQCRC2

Gene group: M16 metallopeptidases
These genes encode zinc dependent metallopeptidases in which two of the zinc ligands are histidines in a 'HXXEH' motif. References: PMID:22294699, PMID:27930980.
Identifier: HGNC group 1440
